Transcription factor: Hand2 (heart and neural crest derivatives expressed 2) (part 2 of 3)
Species: Mus musculus
Database: TFLink, small- and large-scale evidence

Targets, continued:
Ripor2, Ubxn2a, Selenow, Rpl24, Nckap5, Sat1, Limk2, Fcmr, H2ac8, Fhl2, Actc1, Nck1, Zfp459, Ly6g5b, Hecw2, Chek1, Slc4a1ap, Zfp385a, Npas2, Ppm1g, Eif2b5, Naa40, Ugcg, Timm10b, Dr1,
Mob3a, Rundc3b, Sri, Mpdz, Sec31a, Plxna3, Man2c1, Naaa, Plscr1l1, Dhx8, Suclg1, Gm20431, Ccdc191, Slc48a1, Polr1h, Setd5, Tmem145, Pgrmc2, Swap70, Pdxdc1, Idua, Ptpn4, Mrpl40, Crispld2, Cnot8,
Trappc2l, Gm9922, Moap1, Ptprd, Gnl1, Med13, Zfp40, Timm10, Pbx2, Zfp607a, Wbp1l, Med9, Rasgef1c, Tspyl5, Usp37, Fzd4, Zfp827, Nt5e, Rbis, Gbx2, Prdx5, Tmem156, Zfp90, Kbtbd3, Srm,
Dlgap5, Lrrtm3, Neb, Sergef, Spin4, Bcl3, AW146154, Haus8, Tut4, Hoxd8, Mprip, Mgst3, Arpc4, Olfml3, Folr1, Tpgs2, Aadat, Morn1, Dnajb12, Atg7, Acer3, Inf2, Spred3, Gm21974, Grhpr,
Prpf19, St3gal5, Negr1, Ivd, Hspb8, Fbxl13, Atp5if1, Ppm1d, Purg, Arf2, Vgll4, Pip4k2b, Kcnab1, Ptprm, Slc35a4, Esrrg, Abcb11, Jup, Eef1akmt4, Igsf1, H2bc27, Rassf1, Ahcyl1, Tprg1l, Tnpo2,
Klhl22, Tmem11, Dip2b, Klhl18, Rnf113a1, Nox4, Zfp462, Mcl1, Ei24, Stpg2, Twf2, Mief2, Zdhhc14, Zfp819, Fam171b, Ttc39b, Dynll2, Rnasek, Nfix, Zmat4, Nme5, Tmigd3, Gdf9, Zfp574, Ep400,
Rtn3, Gtf3c1, Psmg3, Gm2174, Cpne2, Tbck, Hacd3, Pias3, Cluh, Aldh1a3, Ets2, Pkm, Snx25, Fbxw5, Nectin2, Zfp568, Lamtor4, Gm10974, Nle1, Rnf123, Tbl2, Gpr151, Icmt, Morf4l2, Cpne1,
Gngt2, Rell1, Cramp1, Ly96, Atp11a, Cish, Urb1, Arhgap44, Erc2, Kidins220, B4galt5, Nfatc2ip, Ttc27, Nsf, Helq, Pex5l, Ctdsp1, Clip2, Srf, Plcg1, Glul, Pcsk4, Ss18, Tprkb, Pde4b,
Rwdd1, Dixdc1, Snx17, Nelfe, Mettl3, Acad9, Layn, Asic4, Cln5, Galnt1, Brca2, Chmp1b2, Zfp438, Fam98b, Rhobtb1, Ruvbl2, Nr1h2, Lin7b, Itm2b, Tom1l2, Lmbrd1, Scai, Dnah6, Nradd, Eral1,
Cfap299, Phospho2, Ecscr, Ap2s1, Map6, Wdr62, Mrpl43, Neurl2, Terf1, Zfp300, Bahcc1, Sorbs2, Pole4, Spats2l, Haus5, Pigq, Taf1, Sapcd2, H2ac20, G3bp2, Ntn1, Psme3ip1, Scd4, Snx5, Phospho1,
Tek, Pcbd2, Jrkl, Ube2s, Ythdc1, Gm29609, Sec61b, Rpl10a, Ddx10, Snx10, Arhgef10l, Actl6a, Trp53bp2, Tti1, Nr1d1, Fh1, Thy1, Cacna1h, Hoxb6, Gm14137, Tab1, Myzap, Wwp1, Lrig2, Rpap2,
Naa25, Zfp661, Erp29, Tbc1d2, Lmf2, Dmtf1, Tgfbr2, Tor3a, Snx27, Ap1m1, Wscd1, Rpl30, Ggta1, Mcm6, Noc2l, Cdca3, Cdhr5, Kcng2, Itga4, Rps27a, Nbdy, Spopl, Gusb, Dram1, Snrnp27,
Wdr54, Fv1, Galnt9, Irf8, Vapb, Mgat4a, Ppm1m, Phox2b, Adcy7, Pi4kb, Prkg2, Zfp639, Exoc7, Dbnl, Dnhd1, Prelid2, Simc1, Hapln3, Babam1, Lsm2, Cdip1, Bud23, Caprin2, Isg20, Tmem87a,
Sqstm1, Tmprss5, Zpr1, Gper1, Hpca, Cpeb2, Mapk1, Med7, Ap5z1, Trappc3l, Dnm2, Socs6, Dusp10, Corin, Syp, Rnf5, Pkdrej, Rnf135, Erln, Stk11, Msh6, Myo9b, Icam2, Max, Prlr,
Plpp5, Eif2b2, Psmg1, Ambra1, Calr3, Ddx55, Uqcc2, Hnrnpu, Iqcg, Lurap1, AW554918, Mrpl20, Paxx, Fbxo2, Hcls1, Farsb, Slc25a14, Polr3c, Entrep2, Pkd2l2, Hnrnpul2, Col6a1, Dpysl2, Rundc3a, Armc5,
Dhtkd1, Dclk1, Cipc, Gng4, Cherp, Ica1l, M6pr, Rsph9, Ptpn22, Ajm1, Cit, Agrp, Adi1, Dcaf10, Usp12, Ncf1, Vsig10, Ssh2, Arhgef1, Smpdl3b, Btg3, Mboat2, Wrnip1, Fem1a, Hirip3,
Ly6e, Cbs, Klhl29, Sack1d, Kcna7, Atp5pf, Nos1ap, Endog, Pgpep1l, Adamts18, Xxylt1, Usp36, Smim12, Bhlha9, Higd1a, Acap3, Gtse1, Eipr1, Cdc16, Sike1, Nanp, Eloc, Trim3, Ccnh, Tpst2,
Plcb1, Rtel1, Ttc39c, Creb1, Mrpl11, Apol10b, Ralgapa2, Pygo2, Aars1, Map2k5, Ephb4, Ormdl3, Klf9, Ryr2, Nmt2, Tamm41, Thap1, Lrrk2, Zfp119b, Zfp867, Coa4, Tle3, Dctn4, Yrdc, Nfu1,
Ube2m, Nox1, Phyh, Atn1, Ccdc107, Nrbf2, Ache, Stat3, Acox3, Smim24, Adgrb2, Otud7a, Mcm2, Wac, Hgfac, Bmpr1a, Hivep3, Rnf19b, Zfp948, Snrk, Ndufaf3, Vps28, Akap13, Iqgap3, Tmem126a,
Thop1, Rai2, Zfp786, Abhd14b, Zfp410, Igf1r, Smyd3, Heyl, Rack1, Ank3, Ssc5d, Cnot10, Ascl4, Prorp, Zfp846, Chd1l, Dhx16, Naa38, Cacnb2, Snx32, Myorg, Efcab7, Upf1, Etl4, Fip1l1,
Ctsd, Mtmr11, Ccdc181, Slc22a15, Ift74, Prpf31, Catsperd, Mrpl24, Nek9, Cyb5b, Dhrs7, Pde7a, Add3, Lifr, Plekhm1, Pnisr, Fbxo42, Lrtm2, Brf1, Kctd9, Rad54l, 5730522E02Rik, Miga2, Fam241a, Mki67,
Ighmbp2, Lsr, Fibp, Srgap2, Efhc1, Grm8, Pde12, Ccz1, Cage1, Vgll2, Bnip3l, Plscr2, Prc1, Prr5l, Arih2, Cdipt, Zfp46, Ufsp2, Ctu2, Gid8, Drd1, Ntf5, Hif1a, Zfp449, Wrap53,
Hilpda, Psmd12, Sphk1, Fbln2, Pdgfc, Nrbp1, Atp23, Zmym1, Cdk18, Zbtb7a, Oas1b, Oser1, Naa35, Tgfa, Atxn1, Sulf2, Ttc21b, Arid4a, Hpcal4, Egr1, Carns1, Abat, Ap4m1, Ptch1, Lysmd1,
Tmem117, Fry, Rhbdd2, Lmod1, Tent4b, Flrt2, Adap2, Snx18, Fbll1, Ptpn14, Cenpk, Ctsa, Rad54l2, Ak5, Msmp, Nt5c3b, Palm, Mtus2, Ythdf2, Senp6, Zfp563, Ssrp1, Cav1, Dhx34, Gucy1b2,
Cep72, Rftn2, Smim13, Ptp4a3, Impdh1, Bcar1, Lyzl6, Rps10, Napg, Ndufs2, Acad10, Lmcd1, Il1r1, Mterf1a, Gdpd1, Dusp22, Otud3, Rpl26, Ubr3, Igbp1, Atp6v1g1, Spire2, Zrsr2-ps1, Aqp7, Gm42906,
Coxfa4, Npff, Ggnbp1, Syn3, Setbp1, Cks2, Wdr83, Ptpn11, Ptprg, Sgk1, Mad2l1bp, Slc49a4, Rint1, Klhl3, Nfxl1, Nsun5, Slitrk2, Dexi, Dclk3, Cndp2, Ubr4, Rpl14, Ric1, Smtn, Gpcpd1,
Tnfaip8l3, Mterf2, Sart1, Rims2, Sirt2, Qng1, 2310057M21Rik, Hap1, E2f1, Tspan33, Pxk, Celsr1, Vav3, Sumo1, Smim29, Pcf11, Rps2, Gipr, Patz1, H2-K1, Dtwd2, Usp40, Thumpd3, Efna4, Rpusd4,
Mms19, Brd1, Nek6, Tiam2, Slc38a6, H60b, Nek4, Bloc1s2, Gramd2a, Acox2, Gcn1, Tmx4, Ccnjl, Nol4l, Trmt44, Zdhhc5, Wnt5a, Rpa1, Spns3, S100a3, Fgfr2, Bsg, Aff2, Etfdh, Snf8,
Slco2b1, Obi1, Ap2a1, Prdx3, Gm10762, Antkmt, Arid2, Cbfb, Itih1, Armc2, Ptger3, Rnf25, F8, Arid5a, Fndc7, Zkscan14, Ccdc9, Rpl31, Ttll11, Ccdc136, Nanos2, Slf1, Igsf3, Cep250, Cep295,
Cux2, Enthd1, Tmem182, Kat6a, Zfp664, Loxl4, Ccnl2, Setmar, Cox8b, Mroh7, Wdr25, Dcun1d4, Nedd4, Zfp11, Asxl1, Rasef, Gjb1, Zfp597, Gm37988, Haus1, Ribc1, Jtb, Mmaa, Rcan2, Sirt6,
Gnb1l, Gstk1, Eps15, Camkk2, Phf14, Spout1, Mafa, Zfp963, Fam32a, Aqr, Cycs, Dusp3, Cavin2, Ehf, Hsf2bp, Gkn3, Adora1, Slc25a26, Slc30a7, Rbpms2, Elovl6, Rufy2, Mrto4, Ebp, Pla2g2e,
Cenpb, St6galnac6, Immp1l, Rhebl1, Crlf1, Rad54b, Ankrd17, Xab2, Rsf1, Olfm3, Frat1, Prkab1, Wee2, Fbxo6, Clta, Timm8b, Sema3c, Gm9949, Kat2b, Snrpf, Ddc, Krtap4-16, Tmem240, Uqcc1, Larp1b,
Col4a5, Tfdp2, Gpr155, Phip, Zbtb42, Ncoa2, Sf3b6, Klc2, Zfp800, Rmi1, Ptp4a2, Dnai4, Sult5a1, Rgs19, Zic3, Tubb3, Ap5m1, Phactr1, Pkp4, Cgas, Tasp1, Ube2a, Trim55, Irf7, Jagn1,
Trp53inp2, Cntn2, Apol9b, Trmt2a, Chn2, Trappc1, Tm2d2, Ttc16, Esf1, Necap2, Kmt5a, Yju2, 2810408A11Rik, Garnl3, Mcm3ap, Nr2f1, Xpo7, Adck2, Rab3il1, Mmd, Lyve1, Arhgap31, Nfyb, Slc25a5, Styxl1,
Jdp2, Sh3rf2, Gsk3a, Utp14a, Gm10840, Cby1, Selenoh, Grsf1, Tmem151a, Coa3, Rpl21, Zbtb5, Rad23a, Vps26a, Stx2, Sdcbp, Ucn, Tmem80, Ecsit, Kcnt1, Arhgap18, Fth1, Ube2r2, Tex9, Kyat1,
Tg, Dock3, Map3k20, Ints12, Insm1, Ubl5, Zgrf1, Abcf1, Zfp169, 4933408J17Rik, Ggps1, Rbbp4, Myo1h, Rexo4, Mob1b, Utp14b, Cyp4f13, Zfp708, Crot, Phf12, Tbcb, Ola1, Fam110b, Gmfg, Vwa7,
AA474408, Rassf5, Senp8, Gar1, Tnfaip2, Cd81, Fcho2, Mtf2, Zfp84, Trim63, Obsl1, Rpf2, Safb2, Strip1, Masp1, Pacs2, Serpinb9, Elp4, Ndufb4, Ccdc162, Dock6, Serac1, Hdac8, Caap1, Nsmce2,
Stx17, Aars2, Itga9, Serbp1, Vwa3b, Cxxc4, Nat10, Cuedc1, Clhc1, Tma16, Sbk1, Tspan32, Rps19, Zc2hc1a, Fignl1, Hmgn1, Mccc1, Or8b12b, Znrf2, Camkmt, Siah2, Elf2, Shb, Hook1, Polr2h,
Ppp1r9a, St7l, Emc9, Siae, Fam174a, Hmbs, Dusp14, Stard9, Hltf, Rexo1, Dpy30, Supt3, Atp9a, Cideb, Arih1, Efnb3, Elmo1, Phlpp2, Prkd2, Esyt2, Pcmtd2, Enpep, Trmt11, Rassf7, Chst3,
Pak3, Pdlim4, Baz2a, Muc1, Dnlz, Lsm11, Fbh1, Copa, Slc5a11, Prkci, Gga1, Mmgt2, Acvrl1, Stk25, Ctns, Ankrd9, Stard4, Trim36, Hnrnpa1, Polr1g, Usp31, Sdha, Ube2i, Abi2, Ppp1r12a,
Zfp397, Rgl2, Galnt2, Cfap298, Scml2, Kras, Rusf1, B3galt4, Polk, Aldh4a1, Rgs17, Pink1, Elk4, Oit3, Rerg, Ccdc121, Ankib1, Eif3f, Zgpat, Cklf, Samd9l, Il1rap, Rbm26, Ggt7, Ap1g1,
Ttc3, E2f4, Rer1, Armcx5, Pnpla2, Itm2a, Brd9, Wbp11, Pitpnm1, Sec61a2, Snip1, Rnmt, Zbtb48, Rpl7, Ctdsp2, Wdr43, Phrf1, Atp6v0b, Rpl11, Pdlim3, Tnfrsf1a, Cpd, Txndc11, Gng7, Fhl3,
Rnase4, Mttp, Cntf, Cyb5r3, Adgrl3, Sparcl1, Ccin, Hnrnpdl, Dmxl2, Wipf2, Islr, Plod3, Spag9, Dcxr, Arhgef6, Herc3, Pafah2, Suv39h1, Nemp1, Stxbp5, Psme4, Elp1, Slc35a2, Zfp697, Niban2,
Rnf32, Gfus, Nacc2, Emc6, Dffa, A830005F24Rik, Nup107, Nr1i2, Cenpu, Mettl26, Naa60, Samd1, Smarcd1, Golgb1, Flii, Tmem14a, Rgs6, Khsrp, Psmg2, Abca2, Hk1, Nudt22, Crybg1, Cct5, Cap1,
Opn1sw, Zfp326, Aco2, Fbxl20, Tatdn3, Ahi1, Ubxn1, Rnf215, Srsf11, Podxl2, Ccdc97, Scn5a, Nmral1, Hax1, Decr1, Hmga2, Tinagl1, Pjvk, Cog7, Pnpo, Pum1, Dzip3, Atxn7l2, Pex3, Gdf5,
Praf2, Numb, H6pd, Fnip1, Dicer1, Slc35d1, Zfp667, Scly, Plcg2, Lemd2, Pygb, Ifi205, Zfp354a, Ift54, Clec4g, Cep63, Cyb5rl, Cdh13, Rabgef1, Kcnk6, Crtc3, Xkr8, Pex26, Dpysl5, Mid1,
Serinc1, Arhgap29, Morc4, Dhx36, Msantd3, Hr, Ppm1k, Wdhd1, Nmb, Smad1, Gm826, Gtf2e2, Gm13274, Ankrd1, Lratd1, Hoga1, Zfp605, Slc25a36, Atrnl1, Sack1h, Zfyve16, Ints11, 2010315B03Rik, Gpr180, Abr,
Mtus1, Rbm8a, Sec24d, Park7, Rfx1, Zfyve26, Slc25a40, Cox7b, Vac14, Prune2, Nemf, Chmp6, Pycr3, N4bp2, Bscl2, Harbi1, Adck1, Yipf5, Ssbp4, Cd320, Zfp868, Kat14, Tafa3, Phf21a, Cdca2,
Yy2, Slc1a2, B3galt1, Tex2, Vgll3, Reep5, Oprl1, Pex6, Nxnl2, Magi3, Kcnj4, Asnsd1, Zfp53, Klf13, Col9a1, Ip6k2, Anxa4, Rpp38, Ago1, Rnf122, Sirt4, Krtap4-25, Rpl7a, Ckmt1, Timm13,
Arl2bp, Lmod3, Drg1, Limd2, Zfp747l1, Tmem42, Khdc4, Avpr1b, Pon2, Stx16, Zfp398, Gab2, Nsmaf, Sgms1, Dip2c, Dctn1, Msn, Fpgs, Mfsd12, Wdr83os, Acvr1c, Olfml1, Rtca, Hipk2, Txndc17,
Pum2, Ccdc174, Kctd3, Tmem170b, Cisd1, Rbp2, Apmap, Zfp455, Lmtk2, Sptlc1, Mfn2, Dus3l, Slc25a22, Ncf2, Hoxb5, Ttc23, Pmf1, Tk1, Chic2, Mapkap1, Mxd1, Pde9a, Pola2, Dmac2l, Acadsb,
Znhit6, Stxbp3, Fkbp5, Atp6ap2, Cd47, Mtnap1, Sox13, Tpi1, Smchd1, Cep85, Vcf1, Pacsin3, Pias1, Nfkbia, Zfp414, Tmem164, Zfp940, Rfc5, Mroh8, Vma12, H2bc18, Fam217b, Eps8, Pisd, Dpagt1,
Hoxa7, Idnk, Acap2, Gle1, 6430548M08Rik, Mllt1, Ddah2, Rabl6, Nol12, Spc25, Gm17542, Gkap1, Rbm4b, Rhcg, Dera, Pitrm1, Eif3j2, Anks3, Il6, Itgb3bp, Orai3, Unc13a, Rps29, Bnc2, Lrrc24,
Mboat7, Cdc42bpb, Wdr3, Kif13b, Zscan26, Fbn1, Ybey, Ddit4, Ydjc, Slc2a5, Ntn4, Rnf26, Drc4, Llgl1, Nuf2, Ccr5, Fstl5, Rnf10, Hck, Col1a2, Unc50, Maob, Coq2, Insc, Tmem198,
Nipbl, Luzp1, Hycc1, Ccdc34, Me3, Gm49342, Kif15, Lrrc8d, Ints6l, Pdcd2, Phldb1, Rad51, Pi4ka, Tnfrsf12a, Parp3, Ipo13, Rbm45, Itgb6, Pon3, Ankrd27, Zfp740, Ccdc127, Iffo2, Ltbp2, Nae1,
Fmod, Selenom, Ccdc73, Plekhm3, Mxd4, Kiaa1522, Adamts5, Trim6, Mcat, Slc4a3, Sec24a, Dock5, Ube3c, Tvp23a, Pipox, Ube2n, Dnmbp, Mx2, Cdadc1, Dhrs7b, Rcor2, Micos10, Ubn2, Prss23, Jmjd7,
Gid4, Kcnip3, Psma2, Fam120a, Pde4dip, Zfp759, Rab15, Clec18a, Trp53i13, Mlst8, Plekhg2, Degs1, Foxm1, Rpl29, Mtbp, Ftsj1, Katnip, Uchl3, C1qtnf1, Ankrd46, Rpe65, Virma, Jmjd6, Krabd3, Amz1,
Cilk1, Cd2ap, Kctd7, Nipsnap3a, Afg2a, 9330161L09Rik, Frmd4a, Sdf2, Cx3cl1, Camk1, Prelid3a, Zfpm1, Cope, D17H6S53E, Tubgcp5, Myo10, Atp6v1b2, Lrriq1, Ahcyl2, Dnmt3a, Igkv8-28, Rab11a, Prpf38b, Accs, Eif2b3,
Rps11, Cenpx, Taf5, Wfikkn2, Zmat1, Gspt1, Usp45, Drp2, Grpel2, Cops7b, Ldb3, Mgat5, Eapp, Rtn4rl1, Ptrhd1, Gm4861, Erg28, Marcks, Cenpl, Ddx11, Nfe2l1, Col4a4, Zfp354c, Larp6, Nol7,
Flt4, Rpsa, Cacnb3, Cdon, Ddb2, H1f5, Nfatc3, Gm8113, Kcnip1, Uqcc4, Fbxl17, Cebpd, Ngb, Spc24, Polr3e, Ushbp1, Odad1, Lrp8, Mapre2, Clstn2, Mzf1, Cox4i2, Bend3, Alg10, Tmem129,
Lrrc8a, Dnali1, Rnf115, Mtcl1, Gm15737, Snrnp35, Irx3, Elp2, Gpr39, Ankrd6, Pacsin2, Thrb, Lrrc63, Atosa, 4930522L14Rik, Slc22a17, Zbtb16, Ddx3x, Cdca5, Rbm15, Tmem101, Adamts15, Sh3rf1, Ciart, Faap100,
Acox1, Eya2, Zdhhc17, Stxbp4, Chst15, Col15a1, Hacl1, Eif2s3x, Arid3b, Trir, Gja1, Txndc15, Pls3, Cops9, Gemin7, Fastkd5, Hcfc1r1, Tmem50b, Flna, Zfp68, AU040320, Tafa5, Mertk, Cldn22, Hoxa3,
Scube3, Slc35a1, Prkcb, Lin37, Cct2, Nasp, Pusl1, Slc38a10, 4930503B20Rik, Egf, Plag1, Eif4a3, Exosc2, Cdkn2aip, Abitram, Sfi1, Gm5444, Zfp61, Parvb, Ddx23, Zdhhc20, Aak1, Gpbar1, Galnt10, B4galt1,
Slc35e2, Dffb, Erbb2, Nherf2, Hes1, Vhl, Nkap, Slc17a6, Get3, Znrf3, Sec13, Skil, Cdk7, Taf1d, Xrra1, Rps20, Ccdc87, Parp6, Irgm1, Styxl2, Fam98c, Msto1, Tmem204, Polr3f, Zfp324,
Rmnd5a, Insyn2b, Smdt1, Wdr90, Fn3krp, Pfdn6, Pate1, Wee1, Catsper2, Phf3, Optc, Poll, St13, Cnot3, Tefm, Rbm19, Mettl18, Atp6v1c1, Cep104, Gm10699, Fam167a, Ciao2a, Tmem208, Capns1, Abhd2,
Gpr3, Creb3l1, Vwf, Tmem87b, Fabp12, Svopl, Acss2, Tmem26, Crygn, Fhad1, Tmem163, Zbtb24, Prdm15, Pfkl, Rsl1d1, Rfng, Ap3s1, Exosc7, Ybx3, Anapc13, Senp1, Creb3, Pitx3, Pwwp3a, Gfm2,
H2az1, Dpp7, Src, Pbk, Adh5, Rnft1, Spsb1, Dhrs13, Zfp2, Trrap, Arv1, Krt33a, Retreg3, Usp5, Atmin, Tmie, Ripk3, Casc3, Scn2a, Pold4, Zfp941, Vamp4, Psmd2, Stom, Cpeb4,
Bhlhe41, Idh1, Spata24, F10, Uhmk1, Pmvk, Fzd7, Tmem165, Ifi27, Ankrd26, Flywch2, Rbfox2, Krr1, Gm13275, Deptor, Ppfia1, Kif20a, Sel1l3, Baiap2, Tmem150a, Efemp2, Osgepl1, Rnf40, Larp7, Prickle2,
Gins4, Relb, Amigo1, Slc25a25, Lmbrd2, Frzb, Fnbp1l, Lypd1, Scrn3, Rgs11, Nit2, Gm21985, E2f8, Hs6st1, Ucn3, Krtap31-1, Zdhhc16, Sack1g, Pla2g4e, Rasl11a, Bpgm, Nabp2, Arhgef4, Zswim9, Prpf40a,
Them6, Bbof1, Cdyl2, Dennd3, Man2b2, Pde4d, Grap, Rft1, Zfp426, Xiap, Atp7b, Zfp93, Trpt1, Ezr, Iba57, Kat6b, Gstm6, Palb2, Kcns2, Zfp112, Maip1, Ano1, Tbc1d10c, Saxo6, Tsn,
Mical2, Cep41, Pym1, Synm, Asxl2, Rps19bp1, Gpbp1, Pom121l2, Kcnk13, Itgb5, Txnrd1, Afg3l1, Ogdhl, Dact3, Bhlhb9, Spred2, Ccdc126, Rac1, Syne4, Phb1, Zmym6, Top3b, Dpp6, Mns1, Cenps,
Atg4b, Tmem266, Chchd7, Nudt14, Zfp467, Nhs, Dnajb5, Dtd1, Msh3, Glb1l, Jarid2, Anxa3, Noc4l, Zfp251, Mbtd1, Them4, Triqk, Eif4a1, Rasl2-9, Fcf1, Crbn, Scn3a, Slc18b1, Racgap1, Zfp275,
Tada2b, Gm10778, Pigz, Fbxo16, Rab3a, Cfap69, Actn3, Dnaja2, Axdnd1, Pkn1, Gpi1, Ptk2b, P2ry2, Kbtbd7, Vangl2, Crybg2, Pdzd11, Rnf144b, Hmgn3, Trnp1, Zfp850, Atp8a1, 1700001O22Rik, Rab3gap1, Hacd2,
Vti1a, Opcml, Zfp111, Rgl3, Lrp2bp, Get4, Gm42791, Vat1l, Tjap1, Rab6a, Eif3h, Dimt1, Gm10644, Ecd, St7, Ksr1, Lrrc8b, Igsf10, Il12a, Fndc3b, Zfp787, Riox2, Ldah, Otub1, Ssx2ip,
Gpr158, Zfp696, Tmbim6, Bcl6, Clcn2, Nceh1, Lrp6, Tcp1, Adgrf3, Prodh, Prkcz, Wdr26, Agpat3, Txndc5, Rnf11, D8Ertd738e, Actr10, Misp3, Pfdn2, Rtn4, Snx1, Ddx46, Rpp25, Phldb2, Mapk8ip2,
Meiosin, Fnbp4, Sbno2, Uso1, Lsm5, Gga2, Otud5, Psd4, Lingo1, Mmp15, Hdac11, Traj30, Ccdc71l, Nhlh1, Nup85, Chst13, Jak3, Ostm1, Trim41, Gtf2h3, Ndufs7, Tollip, Calu, Zfr, Usp49,
Enho, Cacna1c, Zfp57, Denr, Igf2bp2, Rasl11b, Tmem176b, Hcfc2, Dlx5, Tfam, Haus3, Lrr1, Lsm3, Rpl17, Kcnj2, Zbtb12, Xylt2, Anapc7, Dnpep, Tmem167b, Hook2, Rnf157, Cdh11, Ankrd10, Prkar2a,
Troap, Hspa4, Tmem234, Mthfd2, Rev1, Rcc2, Washc4, Sh3bgr, Enpp1, Tmem97, Prkacb, Ablim1, Kcnh2, Zfyve27, Brwd1, Afdn, Ccdc17, Lrrc14, Cpq, Ampd2, Pla2g5, Selenok, Casp2, Fbxw2, Appl2,
Fuom, Tusc1, Edaradd, Tssk6, Itgb1bp2, Tcirg1, Cibar2, Bicra, Adcy3, Arhgap6, Gm28539, Rbm46, Myo18a, Vdac2, Bdh2, Rap1gds1, Srpra, Eif4h, Zbtb26, Tmem62, Paxbp1, Vps53, Ubxn11, Lum, Cpsf1,
Lrrc27, Supt6, Fyn, Prickle3, Npl, Gpr137, Ticrr, Pex19, Gla, Ddr2, Pla2g2c, Rnf43, Raly, Dut, Cers5, Sqor, Zc3h18, Ppard, F2rl1, Fahd1, Alcam, Mllt10, Rpia, Adam22, Gpc2,
Mmgt1, Gcgr, Proser3, Bfar, Gdap2, Iqub, Arrdc3, Iars1, Elovl1, Kpna7, Lgr5, Clu, Rab10, Ptn, Stc2, Pick1, Psmd9, Aldh2, Pip5k1b, Pear1, Pabir1, Atp5mg, Cep20, Xpo4, Als2,
Nkain2, Nub1, Ppp6r1, A030005K14Rik, Clba1, Tnfrsf17, Rbm20, Brat1, Scrn1, Smn1, Elf3, Dtl, Rtn2, Insig1, Acad12, Ntmt1, Blzf1, Zkscan3, Garin1b, Sugt1, Gramd1b, Fgf11, Mpv17l2, Bcl2l1, Loxl3,
Fgfrl1, Fcho1, Yipf7, Zcchc4, Mettl23, Lpin3, Shld1, Poc1a, Trim67, Tspan31, Rnaset2a, Heatr6, Mbtps1, Tnip1, Sh2d3c, Mapre1, Acsl3, Zfp747, Slc7a5, Smyd2, Mff, Txndc12, Pcgf1, Fasn, Derl3,
Dnase1l1, Fra10ac1, Chpf2, Mosmo, Kif14, Sh3bp5l, Mfhas1, Lzts1, Thap4, Alpk2, Nck2, Zdhhc3, Pex1, Rab8b, Gulp1, Ackr1, Parm1, Iqank1, Mocs1, Tafa2, Ccdc32, Twist1, Ptma, Zfp58, Gm266,
Zfp334, Sh3bp5, 2410002F23Rik, Gm10717, Gstcd, Ncor2, Lrrn4cl, Atf4, Mrpl13, Slirp, Gpsm1, Txnip, Isyna1, Pemt, Fut8, Gm20422, Cisd3, Coq6, Sp5, Tpd52, Bbs5, Pitpnm2, Myh10, Dcaf1, Thap2,
Sem1, Tedc1, Sptssb, Fjx1, Sema6c, Dab1, Hnrnpd, Malsu1, Mrpl54, Eif4a2, Tatdn2, Vrtn, Smarcc2, Hbp1, Fundc2, Mfsd2a, Nav3, Mcfd2, Mrps18a, Gpr174, Adcy6, Ncbp2as2, Ppfibp1, Acot2, Hoxc6,
Tstd2, Plekhb1, Gnaz, Wdr53, H2bc12, Bcam, Rps15, Plekhm2, Fbxo21, Mettl2, Fbxo31, Eif3j1, Mrpl14, Paip2, Ccnt1, Alg9, Rsad2, Abra, Lix1, Rcn1, Shf, Phf21b, Clasrp, Cpt1c, Ghdc,
Fes, Tex29, Kbtbd6, Cnst, Rnaset2b, Lgalsl, Haghl, Rusc1, C2, Vamp2, Taok2, Ifngr2, Klhl4, Zfp956, Rab21, Ttll1, Hdhd2, Mtg1, Tmem108, Ano6, Hps3, Gcc2, Arhgef7, Ccdc154, Tsc1,
Cd63, Tipin, Gclm, Aldh3b3, Slc24a4, Oxsm, Lrwd1, Mad2l1, Mypop, Arl5b, Cyp27a1, Cdan1, Cpe, H1f10, Ocstamp, Dnajc30, Rnf169, Nudt17, Pbld1, Eaf1, Gramd4, Tbx2, Tbx15, Tsacc, Gatad1,
Vwa3a, Cdkn2d, Dlx4, Rexo2, Pdcl3, Trim34a, Robo3, Trav13-2, Bdkrb2, Gfap, Scamp4, Lyplal1, Lpin1, Asphd1, Phf10, Rnaseh2b, B4galt7, Dock11, Inka1, Cenpt, Pkd2, Micu1, Rbak, Arap2, Etv6,
Fbxo46, Rap1b, Zfand1, Ajuba, Cacybp, Unc5c, Ttk, Asap1, Pja2, Ankmy1, Zfp148, Irak3, Ogfr, Nudt2, Itpkb, Pcdhga7, Ccl27a, Pla1a, Dync2h1, Klhl32, Gjd4, Kif21a, Septin6, Bloc1s4, Mrpl37,
Klhl2, Hcn3, Rnf4, Topbp1, Eftud2, Slc52a3, Ppih, Sh3bgrl, Hspa1l, Anpep, Atp1b3, Lsm14a, Erp44, Pabpn1, Acp7, Ldlrad3, Raet1e, Fnbp1, Mfap4, Cldn7, Kank3, Nckap5l, Chd9, G0s2, Serhl,
Syne3, Ddx50, Dop1a, Smad3, Cbx5, Ppp6c, Pcsk7, Dpysl3, Zfp280c, Snta1, Nr2c2, Vps9d1, Ido2, Rnf146, Dcst1, Dazap1, BC029722, Cd248, Mctp1, Aagab, Ccdc38, Chmp3, Ahctf1, Plekha6, Abce1,
Tsc22d2, Evi5, Lpin2, Abca14, Gng12, Agbl1, Tssc4, Elof1, Pdpr, Syna, Prdx4, Arfgap2, Cln8, Rtp2, Nras, Usp25, Nkx2-3, Xdh, Scarb2, Nlgn2, Pofut2, Plcd4, Mief1, Psmc3ip, Wnt1,
Uba1, Cep76, Pals2, Krcc1, Polr2m, Zfp367, Spata20, Pnpla6, Capn10, Tbc1d31, Prdm16, Hnrnpr, Dnaaf1, Cyb5a, Lmo7, Safb, Immt, Zbtb8os, Lpcat4, Krt80, Itsn1, Clpx, Yeats2, Cfap126, Gm28043,
Mmut, Trav3-4, Cdc6, Tmbim7, Spata6l, Hsp90aa1, Paxip1, Ubac2, Acsl5, Col1a1, 6820408C15Rik, Armc7, Siva1, Tmem232, Smpd5, Sclt1, Tac2, Ca11, Eef1akmt2, Hemk2, Ercc2, Cip2a, Rpl27, Krtap28-13, Psmb8,
Fastkd2, Rab33b, Casp12, Plekha3, Rpl10, Zfp335, Zfp369, Grk6, Mafb, Ipo7, Mfsd6, Rubcn, Sdk1, Ube2ql1, Rpain, Als2cl, Ece1, Hycc2, Pvr, Ccdc177, Camkv, Zranb3, Gm28042, Fam185a, Pim2,
Washc1, Ap1s1, Chrna4, Galns, Gin1, Haspin, Hectd3, Nrep, Fat4, Kif6, 9030624G23Rik, Atxn1l, Dag1, Srsf4, Adprm, Hnrnph1, Rtn4r, Adamts3, Rbx1, Dnajb6, Tbc1d24, Dek, Tcap, Mrfap1, Rnaseh1,
Fbxo30, Tbcc, Cep97, Ndufb9, Slc40a1, Gemin4, Anapc15, Tenm2, Mast1, Dcn, Galnt18, Drc8, Atg9b, Lbhd1, Hid1, Cda, Pcyt1a, Zfp362, Gpr156, Zswim1, Pex5, Ybx1, Sash1, Ankrd50, Socs3,
Sulf1, Lama5, Reep6, Ezh1, Lztr1, Rsl24d1, Ttc39d, Kcnt2, Cd93, Mlh1, Polr3d, Nod1, Slamf1, Stn1, Thbs1, Srrm2, Eif3g, Wnt16, Gpc3, Nubp2, Txlnb, Zfp809, Kcnmb4, Nipsnap2, Chordc1,
Tle2, Ift88, Bid, Wdr1, Gm5627, Ccdc80, Mif4gd, Bckdha, Ptprs, Dagla, Notum, Tmed1, Kif17, Hddc2, Epn1, Fdx2, Id4, Slc33a1, Med24, Rasa2, Cacna1d, Lrrc41, Tmed9, Ccdc92, Socs1,
Unk, S1pr2, Oaz2, Syt13, Sec24b, Akap7, Rsad1, Fam234b, Srgn, Map1lc3a, Rufy1, Birc2, Snrpc, Dsg2, Znhit1, Dusp6, Abhd4, Gata3, Gm42688, A930033H14Rik, Rida, Rpp14, Usp20, Phf8, Fam199x,
Zfp473, Ptpn21, Nbeal1, Clock, Myt1l, Srfbp1, Tulp4, Zbtb2, Ube2g1, Spindoc, Slc7a4, Me2, Tmem219, Ccdc85c, Kif13a, Arhgef11, Hyal2, Ttc9c, Pax6, Pecr, Zfand4, Akain1, Nktr, Mylpf, Il15ra,
Ift22, Glis3, Fbxo34, Litaf, Coq7, Rbm38, Pdk2, Clp1, Kcnj15, Arrdc4, Scg3, Usp53, Trappc14, Kifc5b, Ndufaf4, Oaf, Exoc5, Spcs2, Eif4e, Fabp5, Dnajc11, Mrps18c, Gm10964, Apbb3, G3bp1,
Tbc1d32, Dnajc22, Cyp2r1, Pdss1, Acvr1, Uba7, Neil1, Ldaf1, Esr1, Ttll7, Dusp12, Hoxa4, Laptm4a, Gnas, Atp2b4, Fam162a, Rbm3, Rab40c, Hjurp, C130050O18Rik, Hras, Desi1, Nagpa, Nupr2, Zc3h6,
Mettl8, Tbc1d16, Arl15, Rbbp9, Cand1, Nckap1, Rgma, Dlx6, Pgbd5, Rc3h2, Col6a3, Tmem98, Flcn, Myef2, Fam168b, Ddr1, Metap1d, Lrrc46, Paox, Golm1, Fam149a, Arl14ep, Vps39, Clec16a, Snapc4,
Dpt, Vps13a, Fign, Zfr2, Plcb3, Mrps23, Svop, Cfap221, Gck, Csf1, Bivm, Myl4, Saxo4, Ypel5, Pspc1, D430019H16Rik, Kctd20, Pdzd4, Fance, Cacng3, Kpna1, Vma22, Clip3, Mpzl1, Tapbp,
Nudt16l1, Nt5c, Pgm1, Ube2v2, Pou6f1, Lamp2, Fgd3, Sptb, Tyw2, Sncb, Spsb4, Tulp2, Dhx15, Snai3, Synpo2, Lrrc74b, Camk2a, Scaf11, Zfhx2, Sf3b1, Spice1, Zyx, Nme1, Slc25a23, Hsdl1,
Zfp692, Col26a1, Sox8, Serpinh1, Mterf3, Cited2, Gtsf1, Mtpap, Emilin1, Zfp653, Csnk2a1, Cpeb1, G6pc3, Six4, Sema3e, Dnajc6, Krtap2-22, Tank, Ddx59, Mrm1, Tmem209, Gtf3c4, Swi5, Slc30a5, Zfp446,
Dcbld2, Fam117a, Duoxa2, Vamp1, Rnf145, Arid1b, Ccs, Tmc3, Caml, Ntpcr, Dtnb, Phlda3, Large1, Atp6v1g2, Ero1a, Psd3, Atp8b1, Spaca7b, Arel1, Hoxc11, Tab3, Cchcr1, Sema3d, Ankle2, Nhsl1,
Mettl28, Ankrd2, Pigb, Sorcs1, Plekha4, Baiap2l2, Trib1, Tle6, Tbc1d17, Micall1, Prkag1, Kcnh6, Traj26, Bud13, Xtbd1, Cntrl, Emp1, Amfr, Dysf, Fis1, Fosl1, Rps6kb1, Mat2a, Traj38, Lrrc39,
Eid2, Ugp2, Katnbl1, Slmap, Edem3, Stat6, Gli1, Adipor2, Zfp994, Rprd1a, Gatb, Bcl2l11, Dmac1, Nab2, 4930544D05Rik, Hspa14, Aldh16a1, Tnfaip6, Zfp74, Rrp7a, Gpatch2l, Zfp106, Fkbp11, Rap2a, Col18a1,
Ubxn8, Tpgs1, Kif20b, Mphosph6, Kif2c, Akr1c14, Cyp2w1, Mark2, Plppr4, Ilkap, Tusc2, Polq, Ncbp3, Fbxo45, Gsto2, Hspa13, Fubp3, Midn, Tbc1d4, Mrgprh, Tgfbr1, Jmjd8, Cavin4, Pcdhga10, Tnip2,
Memo1, Zfp644, Bnc1, Gm11168, Nol4, Adam10, Atl2, Ankrd13a, Maskbp3, Tmem198b, Usp43, Nvl, Blm, Fyco1, Ext1, Ube2e1, Zbtb47, Pbld2, Zfp558, Macf1, Gpalpp1, Dazap2, Thap12, Rab11fip5, Syt2,
Pwp2, Arl6ip5, Zswim3, Gja3, Apol7a, Ndufa7, Zbtb37, Prr5, Rgs9, Cd24a, Scgb1c1, Tmem242, Arhgef2, Nr2c1, Pde1a, Tnfrsf21, Cdh15, Txndc2, Cavin3, Ccdc86, Gna15, Tmem143, Gal3st1, Cox6b1, Parpbp,
Brap, Gmppb, Rpp30, Map3k1, Nsun7, Gstp1, Dgat2, Hbq1a, Nudt13, Tigd3, Mex3d, Zfp260, Ctnna3, Josd1, Stmn1, Six5, Prpf3, Hoxc10, Trmt1, Adora2a, Slc12a8, Dcaf15, Rpl7l1, Ptpn12, Mis12,
Tctn3, Zkscan8, Tbrg1, Dhx29, Zbtb21, Foxred2, Irak4, Vcam1, Gm21738, Lrguk, Fah, Klhl8, Xpnpep1, Phlpp1, Atp11b, Pgap2, Nrxn1, Ech1, Gpc1, Gde1, Slbp, Hnrnph3, Map4, Gstt1, Coq8a,
Itpr3, Vps33a, Chmp2a, Sesn1, Atf5, Acot1, Vta1, Exd1, Prkag3, Slc19a3, Smarcd3, 6030498E09Rik, Rcan1, Utp20, Apoe, Ipo4, Bloc1s3, B9d2, Gabpb1, Tamalin, Rab29, Ugt1a6a, Rhpn2, Slc1a1, Hectd4,
Gtf2h5, Odr4, Fam78b, Utp25, Sema3a, Bag4, Dennd2b, Sf3a3, Mybpc3, Nsun3, Taf6l, Tnfsf12, Plcl1, Bad, Asprv1, Zfp946, Cep95, Pwwp2a, Txn1, Kiaa0100, Atp2c1, Mrpl45, Nectin1, Iigp1, Sp4,
Slc39a13, Romo1, Psme3, Nsmce4a, Tmub1, Dido1, Dync2li1, Jph2, Ndufa1, Nfkbie, Dhx58, Plcxd2, Ubqln2, Garre1, Atxn7l1, Hnrnph2, Aif1l, Mrc2, Nsa2, Rnf2, Ap3m1, Trappc11, Asb11, Ca12, Sp7,
Prepl, Taok1, Zbtb44, Traj25, Zbtb7b, Lypla1, Ttyh1, Ctr9, Fank1, Dnajc3, Letmd1, Hdhd3, Matk, Ube2h, Epha7, E2f2, Actr6, Pes1, Snx30, Cracd, Orc1, Tbc1d10a, Gna14, Braf, Ppp1r9b,
Klf7, Ptpn18, Ccdc110, Optn, Tomm7, Srp14, Mapk11, Plcd3, Pdia3, Glrx2, Lars1, Cdkn1b, Srr, Tbx6, Cd300lb, Inha, Adamts9, Xylb, Grap2, Itgb1bp1, Mad1l1, Slc6a17, Ufl1, Prn, Map3k3,
H3c2, N4bp2l2, Krt23, Bcat1, Ncbp1, Rad17, Mip, Nadk, P4ha1, Zfp719, Gm3468, Kif18a, Prelid3b, Med16, Cebpz, Tmem185b, Aldh1a1, Gnat2, Sucla2, Tbc1d2b, Mink1, Trpv2, Ubl4a, Dnah1, Zfyve28,
Ckap4, Lrsam1, Btbd9, Prrx2, Rarg, Zbtb43, Dpm3, Orm3, Pik3r1, Eme1, Foxn2, Trpm8, Dnm1, Klhl26, Dnajc16, Cenph, Dnaja3, Irag2, Birc3, Abhd12, Efhd2, Nrxn3, Zscan29, Zc3h11a, 9330159F19Rik,
Fam131b, Flywch1, Sdc3, Brix1, Ddx49, Chrm2, Cpne5, Aurka, Zc3hav1, Abcc10, Cmtr1, Rrp36, Hs2st1, Synrg, Mmp27, Hdac10, Zfp457, Usp34, Nphs1, Zfp882, Tshz1, Mllt3, R3hdm1, Rnf220, Coro7,
Kcnb1, Hspa8, Tap1, Zfp280d, Alyref2, Slc9a6, Sdhc, Zfp871, Slc18a1, Hykk, Rufy4, Lmtk3, Ttc13, Slc39a14, Wdfy2, Rwdd2a, Golga3, Zmiz2, Mme, Sgcd, Pcnp, Fancl, Ptpra, Cd59a, Itga6,
Phf11, Sphkap, Usf2, Smarca5, Isy1, Pheta1, Tmc8, Cat, Plxna1, Psma3, Slc35b1, Tmem184b, Nfe2l2, Rplp0, Afap1l2, Irf4, Micos13, Iqcb1, Ube3d, Slk, Fam161a, Nedd8, Galnt16, Itgb2l, Rbm33,
Cd34, Dynlt2b, Plxna2, Gripap1, Kcnu1, Prr9, Chfr, Arhgap8, Rlf, Ska2, Eya3, Zmynd10, Cdc5l, Tmem191, Rhobtb2, Ak6, Sdhaf3, Arfgef1, Tcim, Efhb, Gfpt2, Sorcs2, Myo9a, Asb6, Ing3,
Heatr3, Edem2, Ephb1, Slc60a1, Large2, Rpl27a, Ap2m1, Cryba4, Pdgfrl, G2e3, Ephx4, Ccdc28b, Cdkn3, Bmp2k, Ddx60, Thada, Zfp365, H2ac4, Adam15, Prex1, Svil, Nphp4, Pdp1, Ccdc171, Lxn,
Dusp1, Snx14, Sema4b, Irf1, Huwe1, Psen2, Ywhae, 4930524J08Rik, Tnik, Drg2, Adnp2, Mpc2, Marchf2, Slc19a1, Arfip2, Ccdc92b, Dusp9, Elmod3, Zik1, Zmpste24, Kprp, Atp13a2, Anln, Arl5c, Rd3,
Traf5, Dlg4, Mgst1, Pdk4, Pgap3, Ikzf3, Zfp113, Ep300, Psma7, Ift172, Polm, Gpd1l, Gria2, Tgif1, Scaf4, Alkbh7, Txnrd2, Slc47a1, Rere, Zfp512, Abcb4, Lpgat1, Bfsp2, Traj48, Kansl1,
Lyrm9, Gtf2h4, Ndufb7, Cenpi, Vat1, Nnt, Sgo1, Sh3gl1, Tmem67, Celf5, Bmpr2, Sh3bp2, Dapk3, Mrps35, Cdk9, Isca2, Fbln5, Ccdc88a, Eme2, Angptl4, Casq2, Rdh12, Ssc4d, Tsr3, Setd1b,
Parg, Gata4, D5Ertd579e, Plrg1, Cers6, Tmem270, Zmym3, Fastk, Wdr55, Zfp950, Gm5082, Ehmt2, Gtf3c5, Tgfbi, Aldh1a2, Rnf213, Fam124a, Tor1aip2, Ythdc2, Resf1, Coro2a, Smim11, Slc43a3, Adh6b, Ctdspl2,
Cct4, E030025P04Rik, Pgs1, Tgif2, Aptx, Ndufab1, Lrif1, Ino80, Echdc1, Sar1b, Dkc1, Acy3, Ppil1, Shank1, Rchy1, Csnk1d, Slc1a4, Gan, Ercc4, Ccdc9b, Meis2, Zfp729a, Def8, Rictor, Dnajc2,
Sesn3, Mid1ip1, Bahd1, Glb1, Lin28a, Mrps17, Tnfrsf11b, Ppp1r15a, Zfp960, Pnrc2, Ehbp1, Ndc80, Specc1l, Gaa, Slc52a2, Gm5617, Ube2d3, Smyd1, Tmem161b, Dock10, Mrpl21, Gm17349, Pus7l, Tsku, Adra2b,
Tspan5, Trappc3, Phf5a, Mgat5b, Pcgf5, Gm20547, Prkar1b, Pigc, Pan2, Appl1, Sdc2, Hspa12a, Zfp953, Bambi, Gmfb, Gpr15lg, Adm, Raf1, Eif3m, Sanbr, Tdrd5, Dnah17, 2900026A02Rik, Hdac9, Knstrn,
Ppp1r10, Fem1b, Trim12a, Dnaja4, Ckmt2, Usf3, Atg13, Cyp4f16, Whrn, Spef1l, Cyp51, Arhgap39, Fxr2, Snx19, Adamtsl4, Gps1, Ston2, Picalm, Enc1, Sirt7, Ak8, Klf2, Ephb2, F830016B08Rik, Cmas,
Vmp1, Sgsm3, Anapc16, Idh3a, Miip, Cdc73, Rrp12, Ddx25, Usp32, Med17, Parva, Stambpl1, Lrrc10, Bmp10, Rab42, Khdrbs2, Ppox, Mllt11, Ap1s2, Rsph3a, Alkal2, Chsy1, Actr3, Rmdn1, Rab28,
Dedd2, Wwp2, Mtmr14, Gm28308, Klf15, Noazfp, Tbx21, Grb7, Tuba8, Ap2b1, Stx1a, 4930408O17Rik, Inpp5b, Ptpdc1, Itpa, Pcdh18, Cox20, Furin, Brms1l, Ubb, Chaf1b, Abt1, Capn15, Xbp1, Kctd1,
Aldob, Hmgb3, Fastkd3, Zfp13, Rragd, Perp, Ap1g2, Ctxnd1, Btbd8, Khk, Trdv2-1, Yod1, Tyms, Csgalnact2, Focad, Pde4a, Pim3, Rbms1, Tmem167, Tap2, Plekhg1, Rbm10, Shcbp1l, Mpzl3, Apba3,
BC053393, Tnr, Rpl39l, Birc5, Ift27, Slc35b4, Dnajb1, Dnajc4, Tbcd, Slc6a21, Sik3, Kdm5c, Htatsf1, Nxn, Utp15, Fsip1, Zap70, Zkscan17, Spart, Zfp768, Cyrib, Ndrg2, Tmem89, Cdk5, Tanc1,
Pus3, Net1, Trim58, Fzd6, Atad2, Gpr4, Rad51ap1, Csrnp3, Traj20, Dmxl1, Bclaf1, B4galt6, Usp48, Pcdhga6, Psat1, Nbeal2, Teddm2, Polr3g, Lhx1, Kcna4, Smg8, Ndufb8, Rps8, Mlxip, Bcl7a,
Ergic1, Slc7a7, Rassf6, Atxn2, Soat1, Srsf9, Parp11, Tnfrsf9, Hapln4, Rfc3, Ccn2, Cped1, Sin3b, Syt7, Ctla2b, Cacna1a, Ranbp3, Mrm3, Clns1a, Maged2, Traj39, Eed, Abcd4, Pdxk, Cpt2,
Gins2, Ndufa5, Cog2, Slc39a6, Mta2, Cdc42ep3, Fancd2, Col16a1, Polr2e, Prx, Zcwpw1, Rragc, Cep164, Myl12b, Nr4a3, Mgat4c, Tubgcp3, Fam90a1b, Mdh2, Asf1a, Lrp3, Gm10719, Psph, Rbm4, Ndufb6,
Ndst3, Tars2, Traj15, Tbc1d20, Gon7, Swsap1, C3ar1, Nxt2, Sugp2, Nrp2, Tmem106b, Abtb3, Amd1, Gltp, Lemd1, Snrpd2, Vrk3, Acad8, Nprl2, Hsd17b11, Aup1, Tfec, Smc3, Btn2a2, Rbmx2
